Gene set: cell-cell adherens junction
Species: Homo sapiens
Database: Harmonizome dataset GO Cellular Component Annotations 2015
Description: An adherens junction which connects a cell to another cell. (Gene Ontology, GO_0005913)
Link: http://amigo.geneontology.org/amigo/term/GO:0005913
Set type: cellular component

Genes (46):
MYH9, SPTAN1, NRAP, CTNNA3, XIRP1, SCRIB, NECTIN2, PARD3, CTNNB1, ITGA6, CTNNA1, DSP, OXTR, NECTIN1, DAG1, DES, VCL, SHROOM2, KIFC3, DSC2, CDH2, ACTN1, DLG5, NECTIN3, NDRG1,
GJA1, CDH3, JUP, APC, FAT2, TGM1, CDH1, PLEKHA7, PGM5, CTNND1, CTNNA2, CAMSAP3, ZYX, SMAD7, AFDN, TJP1, SSX2IP, SORBS1, TLN2, ANKAR, PTPRM
